Disease: Nonspherocytic hemolytic anemia
Species: Homo sapiens
Database: DisGeNET, all sources
UMLS: C4025735
Class: Disease or Syndrome

Score 0.1 to 0.3 (8):
GPI, HK1, ALDOA, BPGM, G6PD, HBA1, HBA2, HBB

Score below 0.1, mostly text-mined (5):
- PKLR (pyruvate kinase L/R)
- ACP3 (acid phosphatase 3)
- NT5E (5'-nucleotidase ecto)
- PKM (pyruvate kinase M1/2)
- UBL4A (ubiquitin like 4A)
